# melioidosis

Organism: Rattus norvegicus
Source: Alliance of Genome Resources disease annotations
Evidence codes: IEA electronic annotation

A primary bacterial infectious disease that results in infection, has material basis in Burkholderia pseudomallei, which is transmitted by contact with the contaminated water or soil. The infection has symptom fever, has symptom respiratory distress, has symptom chest pain, and has symptom stomach pain.

Associated genes (15):
- Ifna1 (interferon, alpha 1): marker via orthology, IEA based on IFNA1 (Hsa)
- Ifna12l (interferon alpha 12 like): marker via orthology, IEA based on IFNA1 (Hsa)
- Ifna4 (interferon, alpha 4): marker via orthology, IEA based on IFNA1 (Hsa)
- Ifna4l1 (interferon, alpha 4 like 1): marker via orthology, IEA based on IFNA1 (Hsa)
- Ifna5 (interferon, alpha 5): marker via orthology, IEA based on IFNA1 (Hsa)
- Irak3 (interleukin-1 receptor-associated kinase 3): marker via orthology, IEA based on IRAK3 (Hsa)
- LOC120103158 (interferon alpha-12-like): marker via orthology, IEA based on IFNA1 (Hsa)
- LOC120103159 (interferon alpha-12-like): marker via orthology, IEA based on IFNA1 (Hsa)
- LOC120103160 (interferon alpha-12-like): marker via orthology, IEA based on IFNA1 (Hsa)
- LOC120103161 (interferon alpha-12-like): marker via orthology, IEA based on IFNA1 (Hsa)
- LOC120103162 (interferon alpha-1-like): marker via orthology, IEA based on IFNA1 (Hsa)
- Plaur (plasminogen activator, urokinase receptor): marker via orthology, IEA based on PLAUR (Hsa)
- Serpinf1 (serpin family F member 1): marker via orthology, IEA based on SERPINF1 (Hsa)
- Tlr5 (toll-like receptor 5): implicated via orthology, IEA based on TLR5 (Hsa) | marker via orthology, IEA based on TLR5 (Hsa)
- Trem1 (triggering receptor expressed on myeloid cells 1): marker via orthology, IEA based on TREM1 (Hsa)

Identifier: DOID:5052
Synonyms: acute and fulminating melioidosis; melioidoses; Nightcliff gardener's disease; pseudoglanders; subacute and chronic melioidosis; Whitmore's disease
Parent terms: is a primary bacterial infectious disease; is a Burkholderia Infections
